Transcription factor: SRC (SRC proto-oncogene, non-receptor tyrosine kinase) (part 1 of 2)
Species: Homo sapiens
Database: TFLink, small- and large-scale evidence

Targets (6110):
AAAS, AAGAB, AAK1, AAMDC, AAMP, AAR2, AARS2, AARSD1, AASDH, ABCA10, ABCA3, ABCA4, ABCB1, ABCB10, ABCB6, ABCB8, ABCB9, ABCC10, ABCC11, ABCC3, ABCC5, ABCD3, ABCD4, ABCF1, ABCF2,
ABHD12, ABHD13, ABHD16A, ABHD17C, ABHD18, ABHD2, ABHD3, ABHD5, ABI1, ABI2, ABL1, ABL2, ABLIM2, ABR, ABRACL, ABRAXAS1, ABRAXAS2, ABT1, ABTB1, ABTB2, ACAA1, ACAD11, ACAD8, ACAD9, ACADM,
ACADSB, ACADVL, ACAT2, ACBD4, ACBD5, ACBD6, ACCS, ACIN1, ACLY, ACO1, ACO2, ACOT11, ACOT13, ACOT2, ACOT7, ACOT8, ACOX1, ACOX2, ACOX3, ACP2, ACP6, ACSF3, ACSL1, ACSL4, ACSL5,
ACSL6, ACSS2, ACTB, ACTG1, ACTMAP, ACTN1, ACTR10, ACTR1A, ACTR2, ACTR6, ACTR8, ACVR1, ACYP1, ACYP2, ADAM11, ADAM15, ADAM17, ADAM22, ADAMTS17, ADAMTS6, ADAMTSL4, ADAMTSL5, ADAP2, ADAR, ADAT1,
ADAT2, ADAT3, ADCK1, ADCK5, ADCY4, ADGRE3, ADGRF3, ADGRG3, ADGRL1, ADGRV1, ADISSP, ADK, ADNP, ADO, ADORA2A, ADPRHL1, ADPRM, ADPRS, ADRM1, ADSL, ADSS2, ADTRP, AFDN, AFF1, AFF4,
AFG2B, AFMID, AFTPH, AGA, AGAP1, AGAP3, AGBL5, AGK, AGO1, AGO2, AGO3, AGPAT1, AHCTF1, AHCY, AHCYL1, AHCYL2, AHI1, AHNAK, AHSA1, AHSA2P, AIDA, AIMP1, AIMP2, AIP, AIRIM,
AJUBA, AK2, AK5, AK9, AKAP1, AKAP10, AKAP11, AKIRIN1, AKIRIN2, AKNA, AKNAD1, AKR1B1, AKT1S1, AKT2, ALAD, ALAS1, ALCAM, ALDH18A1, ALDH1A2, ALDH3A2, ALDH3B1, ALDH4A1, ALDH6A1, ALDH7A1, ALDOA,
ALG1, ALG10, ALG10B, ALG13, ALG14, ALG2, ALG3, ALG8, ALKBH1, ALKBH2, ALKBH3, ALKBH4, ALKBH5, ALKBH8, ALMS1, ALOX12B, ALOX5AP, ALOXE3, ALS2, ALYREF, AMACR, AMBRA1, AMD1, AMDHD1, AMDHD2,
AMIGO2, AMN1, AMOTL1, AMOTL2, AMPD3, AMT, AMZ2, ANAPC11, ANAPC13, ANAPC15, ANAPC2, ANAPC5, ANAPC7, ANG, ANGEL1, ANK1, ANK2, ANKEF1, ANKIB1, ANKRA2, ANKRD1, ANKRD11, ANKRD12, ANKRD13A, ANKRD13C,
ANKRD13C-DT, ANKRD13D, ANKRD16, ANKRD22, ANKRD23, ANKRD24, ANKRD26, ANKRD28, ANKRD36, ANKRD36B, ANKRD39, ANKRD40, ANKRD42, ANKRD46, ANKRD53, ANKRD54, ANKS3, ANKZF1, ANLN, ANO10, ANP32A, ANTKMT, ANTXR1, ANXA11, ANXA2,
ANXA4, AP1AR, AP1B1, AP1G1, AP1G2, AP1M1, AP1M2, AP2A1, AP2B1, AP2M1, AP2S1, AP3B1, AP3D1, AP3M1, AP3M2, AP3S2, AP4B1, AP4M1, AP5S1, AP5Z1, APAF1, APBA2, APBA3, APBB1, APBB2,
APBB3, APC2, APEH, APH1A, API5, APIP, APLP2, APMAP, APOBEC3C, APOBEC3D, APOLD1, APOM, APP, APPBP2, APPL2, APTX, AQP1, AQR, ARAP1, ARAP3, ARB2A, AREL1, ARF3, ARF4, ARF5,
ARF6, ARFGAP2, ARFIP1, ARFIP2, ARFRP1, ARHGAP1, ARHGAP11B, ARHGAP12, ARHGAP19, ARHGAP22, ARHGAP26, ARHGAP27, ARHGAP32, ARHGAP33, ARHGAP40, ARHGAP42, ARHGEF1, ARHGEF12, ARHGEF16, ARHGEF17, ARHGEF2, ARHGEF3, ARHGEF37, ARHGEF39, ARID1A,
ARID1B, ARID3A, ARID3B, ARID4A, ARID4B, ARID5A, ARID5B, ARIH1, ARIH2, ARL1, ARL16, ARL2, ARL2-SNX15, ARL2BP, ARL3, ARL4A, ARL6, ARL6IP1, ARL6IP4, ARL8B, ARMC1, ARMC2, ARMC5, ARMC7, ARMC8,
ARMCX5, ARMH1, ARMH3, ARMH4, ARNT, ARPC1A, ARPC2, ARPC3, ARPC4, ARPC4-TTLL3, ARPC5, ARPC5L, ARRDC1, ARRDC2, ARRDC3, ARSB, ARSG, ARSK, ARV1, ASAH2B, ASAP1, ASAP2, ASB1, ASB2, ASB3,
ASB6, ASCC1, ASDURF, ASF1A, ASF1B, ASH1L, ASH2L, ASNSD1, ASPH, ASPHD1, ASPSCR1, ASS1, ASTE1, ASXL1, ASXL2, ATAD1, ATAD2, ATAD2B, ATAD3A, ATAD3B, ATE1, ATF1, ATF2, ATF6, ATF7,
ATF7-NPFF, ATF7IP, ATG13, ATG14, ATG16L1, ATG16L2, ATG2A, ATG3, ATG4A, ATG4B, ATG4C, ATG5, ATG7, ATG9A, ATIC, ATL1, ATL2, ATL3, ATOSB, ATOX1, ATP13A1, ATP13A4, ATP1A3, ATP1B2, ATP1B3,
ATP2B1, ATP2C1, ATP5F1B, ATP5F1D, ATP5F1E, ATP5MC1, ATP5MC2, ATP5MC3, ATP5ME, ATP5MF, ATP5MF-PTCD1, ATP5MJ, ATP5MK, ATP5PD, ATP5PF, ATP5PO, ATP6AP1L, ATP6V0A1, ATP6V0A2, ATP6V0C, ATP6V0D1, ATP6V1A, ATP6V1D, ATP6V1E1, ATP6V1F,
ATP6V1G1, ATP6V1G2, ATP6V1G2-DDX39B, ATP6V1H, ATP7A, ATPAF2, ATPSCKMT, ATR, ATRAID, ATRN, ATRNL1, ATXN1L, ATXN2, ATXN2L, ATXN7L1, ATXN7L2, AUNIP, AUP1, AURKA, AURKAIP1, AXDND1, AXL, AZI2, AZIN1, B2M,
B3GALNT2, B3GAT3, B4GALT4, B4GALT7, B4GAT1, B9D1, BAALC, BABAM1, BABAM2, BACE1, BACH2, BAD, BAG2, BAG3, BAG5, BAG6, BANF1, BANP, BAP1, BAP18, BARD1, BATF3, BAX, BBC3, BBIP1,
BBS1, BBS10, BBS12, BBS9, BBX, BCAP29, BCAR1, BCAR3, BCAT2, BCDIN3D, BCKDHA, BCKDK, BCL2L1, BCL2L12, BCL2L13, BCL2L2, BCL6, BCL7B, BCLAF1, BCO2, BCORL1, BCR, BCS1L, BDH1, BECN1,
BEGAIN, BEND6, BEND7, BEST3, BET1, BET1L, BFSP1, BHLHE40, BICD1, BICD2, BICRA, BIN1, BIN3, BIRC2, BIRC5, BIRC6, BIVM, BLCAP, BLM, BLOC1S1, BLOC1S2, BLOC1S3, BLOC1S5, BLOC1S5-TXNDC5, BLOC1S6,
BLTP2, BLTP3B, BLVRB, BLZF1, BMAL1, BMP1, BMPR1A, BMPR2, BMS1, BNIP1, BNIP2, BOD1, BOD1L1, BOLA3, BORCS5, BORCS7, BORCS7-ASMT, BORCS8, BPHL, BPTF, BRCA1, BRCA2, BRCC3, BRD3, BRD8,
BRD9, BRF2, BRI3, BRI3BP, BRINP2, BRIX1, BRME1, BRMS1, BRMS1L, BROX, BRPF1, BRSK2, BRWD1, BRWD3, BST2, BTAF1, BTBD1, BTBD3, BTD, BTF3, BTK, BTN2A1, BTRC, BUB1B, BUB3,
BUD13, BUD23, BUD31, BYSL, BZW1, C10orf143, C10orf90, C11orf21, C11orf24, C11orf65, C11orf68, C11orf71, C11orf98, C12orf43, C12orf57, C12orf60, C12orf76, C14orf93, C16orf46, C17orf58, C17orf75, C18orf21, C19orf25, C19orf38, C19orf44,
C19orf47, C19orf48P, C19orf53, C19orf81, C1D, C1GALT1C1, C1orf122, C1orf159, C1orf174, C1orf198, C1orf52, C1orf53, C1orf56, C1orf74, C1QBP, C1QTNF6, C20orf141, C20orf96, C2CD2L, C2CD3, C2CD5, C2orf15, C2orf42, C2orf68, C2orf69,
C2orf78, C2orf81, C2orf92, C3, C3orf38, C3orf52, C4orf36, C4orf46, C5orf15, C5orf22, C5orf34, C6orf120, C6orf47, C6orf52, C6orf89, C7orf25, C8G, C8orf33, C8orf44, C8orf76, C8orf82, C9, C9orf43, C9orf78, CA13,
CAAP1, CAB39, CAB39L, CABLES2, CACNA1A, CACNA1C, CACNB4, CACTIN, CACYBP, CAD, CAGE1, CALCOCO1, CALCOCO2, CALD1, CALM1, CALM2, CALM3, CALR3, CAMKK2, CAMKMT, CAMLG, CAMTA1, CAND1, CAP1, CAPG,
CAPN10, CAPN12, CAPN2, CAPN7, CAPNS1, CAPRIN1, CAPRIN2, CARD10, CARD8, CARINH, CARMIL3, CARS1, CASKIN1, CASKIN2, CASP7, CAST, CASZ1, CATSPER1, CATSPERD, CATSPERG, CAV1, CBFA2T2, CBLL1, CBLN3, CBR4,
CBX1, CBX3, CBX4, CBY2, CC2D1A, CCAR2, CCDC102B, CCDC106, CCDC107, CCDC117, CCDC12, CCDC122, CCDC124, CCDC125, CCDC14, CCDC142, CCDC146, CCDC148, CCDC150, CCDC157, CCDC163, CCDC174, CCDC18, CCDC190, CCDC191,
CCDC192, CCDC22, CCDC28A, CCDC28A-AS1, CCDC30, CCDC38, CCDC42, CCDC43, CCDC47, CCDC51, CCDC57, CCDC59, CCDC6, CCDC66, CCDC7, CCDC71, CCDC77, CCDC82, CCDC83, CCDC86, CCDC88A, CCDC88C, CCDC90B, CCDC91, CCDC92,
CCDC97, CCDC9B, CCL24, CCN2, CCN5, CCNB1, CCNB1IP1, CCNC, CCND1, CCND3, CCNG2, CCNH, CCNI, CCNJ, CCNJL, CCNL1, CCNP, CCNT1, CCNYL1, CCP110, CCPG1, CCRL2, CCT2, CCT3, CCT4,
CCT5, CCT7, CCT8, CCZ1B, CD151, CD163L1, CD22, CD2BP2, CD302, CD320, CD34, CD44, CD59, CD68, CD70, CD72, CD79A, CD82, CD83, CD8A, CDADC1, CDC123, CDC16, CDC20, CDC25B,
CDC25C, CDC26, CDC34, CDC37, CDC40, CDC42, CDC42BPG, CDC42EP1, CDC42EP2, CDC42EP3, CDC42EP4, CDC42SE1, CDC42SE2, CDC45, CDC50A, CDC6, CDC73, CDCA3, CDCA5, CDCA7, CDCA7L, CDCA8, CDH1, CDH24, CDH26,
CDHR3, CDIP1, CDIPT, CDK11A, CDK11B, CDK12, CDK15, CDK17, CDK19, CDK2AP1, CDK2AP2, CDK3, CDK4, CDK5, CDK5RAP1, CDK5RAP2, CDK5RAP3, CDK7, CDK8, CDK9, CDKAL1, CDKL1, CDKL3, CDKN2AIP, CDKN2C,
CDKN2D, CDKN3, CDNF, CDS2, CDYL, CEACAM19, CEACAM21, CEBPG, CEBPZ, CELF1, CELF5, CELSR1, CEMP1, CENATAC, CENPA, CENPB, CENPBD1P, CENPF, CENPH, CENPL, CENPO, CENPP, CENPS, CENPS-CORT, CENPT,
CENPU, CENPV, CENPW, CEP120, CEP126, CEP128, CEP135, CEP164, CEP170, CEP250, CEP290, CEP350, CEP41, CEP55, CEP57, CEP57L1, CEP70, CEP76, CEP83, CEP85L, CEP89, CEP95, CEP97, CEPT1, CERCAM,
CERS2, CERS6, CERT1, CES2, CETN3, CFAP20, CFAP206, CFAP210, CFAP298, CFAP298-TCP10L, CFAP410, CFAP418, CFAP57, CFAP68, CFAP74, CFAP96, CFAP99, CFDP1, CFL1, CFLAR, CGGBP1, CGRRF1, CHAC1, CHAC2, CHAF1B,
CHAMP1, CHCHD1, CHCHD10, CHCHD2, CHCHD3, CHCHD4, CHCHD5, CHCHD6, CHCT1, CHD1, CHD1L, CHD2, CHD3, CHD6, CHD7, CHD8, CHD9, CHERP, CHFR, CHID1, CHKA, CHM, CHMP1B, CHMP2A, CHMP3,
CHMP4A, CHMP4B, CHMP5, CHMP7, CHN1, CHPF, CHPT1, CHRAC1, CHRNB1, CHST11, CHST15, CHST2, CHTOP, CHUK, CHURC1, CHURC1-FNTB, CIAO1, CIAO2A, CIAO2B, CIAO3, CIAPIN1, CIB4, CIC, CIDEB, CIITA,
CILK1, CINP, CIP2A, CIPC, CIRBP, CIRSR, CISD1, CIT, CKAP2L, CKAP5, CKS1B, CKS2, CLASP1, CLASP2, CLASRP, CLCF1, CLCN4, CLCN6, CLCNKA, CLDN12, CLDN2, CLDN5, CLDN6, CLEC16A, CLEC2D,
CLHC1, CLINT1, CLIP1, CLIP4, CLK1, CLK3, CLK4, CLN3, CLN8, CLNK, CLOCK, CLP1, CLPB, CLPP, CLPTM1, CLPTM1L, CLPX, CLTA, CLTC, CLU, CLUH, CLUL1, CMAS, CMC1, CMSS1,
CMTR1, CMTR2, CNBD2, CNBP, CNEP1R1, CNIH1, CNIH2, CNIH3, CNIH4, CNN3, CNNM4, CNOT1, CNOT10, CNOT12, CNOT3, CNOT6, CNOT8, CNOT9, CNPPD1, CNPY2, CNPY4, CNST, CNTD1, CNTROB, COA1,
COA3, COA4, COA5, COA6, COA7, COA8, COASY, COG2, COG3, COG8, COL16A1, COL1A1, COL27A1, COL5A1, COL7A1, COL9A3, COMMD1, COMMD2, COMMD5, COMMD9, COMTD1, COPA, COPE, COPG1, COPS2,
COPS3, COPS4, COPS5, COPS7A, COPS7B, COPS8, COPS9, COQ10A, COQ3, COQ4, COQ5, COQ6, COQ7, COQ8A, COQ8B, COQ9, CORO1B, CORO7, COTL1, COX10, COX14, COX15, COX16, COX17, COX18,
COX5A, COX6A1, COX6B1, COX7A2, COX7A2L, COX7B, COX7C, COX8A, COXFA4, CP, CPA4, CPEB3, CPEB4, CPNE2, CPNE8, CPOX, CPQ, CPSF1, CPSF3, CPSF4, CPSF7, CPXM2, CRADD, CRBN, CREB3,
CREB3L1, CREB5, CREBBP, CREBL2, CREBZF, CREG2, CREM, CRK, CRKL, CRLF1, CRPPA, CRTC1, CRTC2, CRY1, CRY2, CRYBG3, CS, CSAD, CSDE1, CSF1, CSF2, CSGALNACT2, CSKMT, CSNK1A1, CSNK1D,
CSNK1E, CSNK1G1, CSNK1G2, CSNK2A1, CSNK2A2, CSNK2B, CSPP1, CSRNP2, CST1, CST3, CST4, CST5, CSTF1, CSTF2, CSTF2T, CSTF3, CSTPP1, CTBP2, CTCF, CTDNEP1, CTDP1, CTDSP1, CTHRC1, CTIF, CTNNA1,
CTNNA3, CTNNB1, CTNNBIP1, CTNNBL1, CTNND1, CTNS, CTPS2, CTR9, CTRB2, CTSA, CTSS, CTTN, CTU1, CTU2, CUEDC1, CUEDC2, CUL2, CUL3, CUL4A, CUL7, CUTC, CWC15, CWC22, CWC25, CWC27,
CWF19L2, CXCL2, CXCL8, CXXC1, CXXC5, CYB561, CYB561A3, CYB561D2, CYB5D1, CYB5D2, CYB5R4, CYBA, CYC1, CYCS, CYFIP1, CYLD, CYP1A1, CYP20A1, CYP26B1, CYP2R1, CYP46A1, CYP4V2, CYREN, CYRIB, CYSRT1,
CYTH1, CYTH2, CYTH4, CZIB, D2HGDH, DAAM1, DAB1, DAB2, DAD1, DAGLB, DALRD3, DAP3, DARS2, DAW1, DAXX, DAZAP2, DBF4, DBF4B, DBN1, DBNDD2, DBNL, DBP, DBR1, DCAF1, DCAF11,
DCAF13, DCAF16, DCAF17, DCAF6, DCAF7, DCAF8, DCAKD, DCLRE1A, DCLRE1B, DCLRE1C, DCP1A, DCPH1, DCST2, DCTN1, DCTN2, DCTN3, DCTN5, DCUN1D4, DCUN1D5, DDA1, DDAH2, DDHD1, DDI2, DDIAS, DDIT3,
DDIT4, DDX1, DDX11, DDX18, DDX19A, DDX21, DDX23, DDX25, DDX27, DDX28, DDX39A, DDX39B, DDX42, DDX46, DDX47, DDX49, DDX5, DDX50, DDX51, DDX55, DDX59, DDX6, DEAF1, DEDD, DEF6,
DEFB118, DELE1, DENND10, DENND1C, DENND2A, DENND2B, DENND3, DENND4B, DENND6A, DENR, DESI2, DET1, DFFA, DGAT1, DGAT2, DGKD, DGKG, DGKH, DGKZ, DGUOK, DHCR7, DHDDS, DHFR, DHPS, DHRS1,
DHRS7, DHRS7B, DHRS9, DHX16, DHX30, DHX32, DHX33, DHX35, DHX38, DHX40, DHX8, DHX9, DIABLO, DIAPH1, DICER1, DIDO1, DIP2A, DIP2B, DIS3L2, DISC1, DISP3, DKK3, DLC1, DLEU1, DLG1,
DLG4, DLGAP4, DLL1, DLST, DLX4, DMAC2L, DMAP1, DMTF1, DMWD, DMXL1, DNAAF10, DNAAF19, DNAAF8, DNAH11, DNAH14, DNAH2, DNAH6, DNAH7, DNAI1, DNAI7, DNAJA1, DNAJA3, DNAJB11, DNAJB12, DNAJB13,
DNAJB2, DNAJB5, DNAJB6, DNAJC11, DNAJC14, DNAJC17, DNAJC18, DNAJC2, DNAJC24, DNAJC25, DNAJC25-GNG10, DNAJC27, DNAJC28, DNAJC30, DNAJC7, DNAL1, DNER, DNM1, DNM1L, DNM2, DNMT1, DNMT3A, DNMT3B, DNPEP, DNTTIP2,
DOC2A, DOCK4, DOCK9, DOHH, DOK1, DOLPP1, DOP1A, DORIP1, DOT1L, DPAGT1, DPCD, DPH1, DPH2, DPH3, DPH6, DPH7, DPM1, DPM2, DPM3, DPP3, DPP8, DPP9, DPY19L1, DPY19L3, DPY19L4,
DPY30, DQX1, DR1, DRAM1, DRAM2, DRAP1, DRC10, DRC12, DRC3, DRC9, DRG1, DRG2, DROSHA, DSN1, DST, DSTN, DSTYK, DTD1, DTNB, DTWD1, DTWD2, DTX3L, DTX4, DUS1L, DUS2,
DUS3L, DUSP10, DUSP11, DUSP16, DUSP19, DUSP22, DUSP3, DUSP5, DUSP6, DUSP8, DVL1, DVL2, DXO, DYNC1I2, DYNC1LI2, DYNC2I2, DYNC2LI1, DYNLL1, DYNLL2, DYNLRB1, DYNLRB2, DYNLT2, DYNLT4, DZANK1, DZIP3,
E2F3, E2F4, E2F6, E2F7, E4F1, EAF1, EAPP, EARS2, EBAG9, EBNA1BP2, EBPL, ECD, ECE1, ECE2, ECH1, ECHDC1, ECHS1, ECI1, ECSIT, EDC3, EDC4, EDEM1, EDN1, EDRF1, EED,
EEF1A1, EEF1AKMT2, EEF1AKMT3, EEF1AKMT4, EEF1AKMT4-ECE2, EEF1B2, EEF1E1, EEF1E1-BLOC1S5, EEF2K, EEFSEC, EFCAB11, EFCAB7, EFEMP2, EFHB, EFHC1, EFL1, EFNA3, EFNA4, EFNA5, EFR3B, EFTUD2, EGFL7, EGLN2, EGR1, EGR2,
EHBP1, EHD1, EHD2, EHD4, EHHADH, EI24, EID2B, EIF1, EIF1AD, EIF1B, EIF2A, EIF2AK1, EIF2AK3, EIF2B1, EIF2B2, EIF2B4, EIF2B5, EIF2D, EIF2S1, EIF2S2, EIF3A, EIF3B, EIF3D, EIF3E, EIF3F,
EIF3G, EIF3H, EIF3I, EIF3K, EIF3L, EIF3M, EIF4A1, EIF4A2, EIF4A3, EIF4E, EIF4E2, EIF4ENIF1, EIF5, EIF5B, EIF6, EIPR1, ELAC2, ELAVL1, ELF2, ELF3, ELL, ELL2, ELMO3, ELMOD2, ELMOD3,
ELOA, ELOC, ELOF1, ELP4, ELP5, ELP6, EMC1, EMC3, EMC4, EMC6, EMC7, EMD, EME1, EME2, EMG1, EML1, EML2, EML3, EML6, EMP1, EMSY, ENC1, ENDOV, ENG, ENGASE,
ENKUR, ENO1, ENO3, ENOPH1, ENPP1, ENPP3, ENTPD6, ENTREP3, ENY2, EOGT, EOLA1, EOLA2, EP300, EP400, EP400P1, EPB41L2, EPB41L4B, EPC1, EPC2, EPHA2, EPHB1, EPHB3, EPHB4, EPHX1, EPM2A,
EPN1, EPS15, EPS15L1, EPS8, ERAL1, ERAP1, ERBB2, ERC2, ERCC1, ERCC2, ERCC5, ERCC6, ERCC6L2, ERG28, ERGIC1, ERGIC2, ERGIC3, ERH, ERI1, ERI2, ERI3, ERLEC1, ERLIN1, ERMARD, ERP29,
ERP44, ERVK3-1, ESD, ESF1, ESR1, ESR2, ESRRA, ESS2, ESYT1, ETAA1, ETF1, ETFBKMT, ETFDH, ETFRF1, ETS1, ETV3, ETV4, ETV5, ETV6, EVA1A, EVI5L, EWSR1, EXD2, EXD3, EXO1,
EXOC2, EXOC3, EXOC4, EXOC6B, EXOC7, EXOSC1, EXOSC2, EXOSC3, EXOSC4, EXOSC5, EXT1, EXTL3, EYS, EZR, F13A1, F2, F2RL1, FAAP20, FAAP24, FADS1, FADS2, FAF1, FAF2, FAM110A, FAM111B,
FAM114A2, FAM117A, FAM120B, FAM133B, FAM13A, FAM13B, FAM149B1, FAM151B, FAM161B, FAM168A, FAM174A, FAM174C, FAM177A1, FAM185A, FAM187A, FAM193A, FAM193B, FAM20B, FAM219A, FAM222A, FAM222B, FAM227B, FAM228B, FAM32A, FAM3C,
FAM43A, FAM53C, FAM76A, FAM76B, FAM81B, FAM89A, FAM8A1, FAM91A1, FAN1, FANCC, FANCD2, FANCE, FANCG, FANCI, FANCM, FANK1, FAR1, FARP2, FARS2, FARSA, FARSB, FASN, FASTKD1, FASTKD5, FAU,
FBF1, FBH1, FBRS, FBRSL1, FBXL12, FBXL14, FBXL18, FBXL19, FBXL5, FBXL6, FBXL9P, FBXO11, FBXO15, FBXO2, FBXO22, FBXO28, FBXO31, FBXO33, FBXO34, FBXO38, FBXO4, FBXO45, FBXO46, FBXO5, FBXO9,
FBXW11, FBXW5, FBXW7, FBXW8, FCF1, FCGRT, FCHSD2, FCSK, FDPS, FDXACB1, FDXR, FEM1A, FEM1B, FEM1C, FEN1, FER, FERMT2, FERRY3, FEZ2, FGD6, FGF1, FGF14, FGFR1, FGGY, FHIP2A,
FHIT, FHL2, FHL3, FIBP, FICD, FIG4, FIGNL1, FIP1L1, FIS1, FITM2, FIZ1, FKBP14, FKBP1A, FKBP3, FKBP4, FKBP5, FKBP8, FKBPL, FLAD1, FLCN, FLNB, FLOT1, FLRT3, FLT3LG, FMC1,
FMN1, FMNL1, FMNL2, FMNL3, FMR1, FN1, FNBP4, FNDC3A, FNTA, FNTB, FOS, FOSL2, FOXA2, FOXA3, FOXJ3, FOXK2, FOXN3, FOXO1, FOXO4, FOXP1, FOXRED1, FPGS, FPGT, FRA10AC1, FRAT1,
FRAT2, FRG1, FRMD5, FRMD6, FRS2, FRS3, FSIP1, FST, FSTL3, FTCD, FTCDNL1, FTO, FTSJ1, FTSJ3, FUBP3, FUCA2, FUNDC1, FUS, FUT4, FYCO1, FYN, FYRD1, FYTTD1, FZD1, FZD8,
G2E3, G3BP1, G6PC3, G6PD, GABARAP, GABARAPL1, GABARAPL2, GABPA, GABPB1, GABPB2, GABRE, GAD1, GADD45GIP1, GALK1, GALK2, GALM, GALNS, GALNT1, GALNT10, GALNT12, GALNT4, GALNT7, GALNT9, GAPVD1, GARS1,
GAS2L1, GAS6, GATA2, GATA6, GATAD1, GATAD2A, GATAD2B, GATB, GATC, GATD1, GATM, GBA1, GBA2, GBF1, GCAT, GCC2, GCFC2, GCH1, GCLM, GCN1, GCNT2, GDAP1, GDAP2, GDF15, GDF5,
GDF9, GDPD1, GDPD4, GDPD5, GEM, GEMIN2, GEMIN6, GEMIN7, GEMIN8, GEN1, GET4, GFAP, GFI1B, GFM1, GFM2, GFOD1, GFPT1, GFPT2, GFUS, GGA1, GGA3, GGCT, GGCX, GGH, GGPS1,
GHITM, GHRL, GID4, GID8, GIGYF1, GIMAP1, GIN1, GINS1, GINS3, GINS4, GIPC1, GIT2, GLA, GLB1, GLG1, GLO1, GLOD4, GLP2R, GLRA1, GLRX, GLRX5, GLT8D1, GLTP, GLUD1, GLYCTK,
GMDS, GMEB2, GMFB, GMFG, GMNN, GMPPA, GMPR2, GNA13, GNAI2, GNAL, GNAT1, GNB2, GNG13, GNL1, GNPDA1, GNPDA2, GNPNAT1, GOLGA1, GOLGA3, GOLGA5, GOLGB1, GOLPH3, GOLPH3L, GOLT1B, GON7,
GORAB, GORASP2, GOSR2, GOT1, GOT2, GPAA1, GPALPP1, GPAM, GPANK1, GPAT3, GPAT4, GPATCH1, GPATCH2, GPATCH3, GPATCH4, GPATCH8, GPBP1L1, GPCPD1, GPD1L, GPD2, GPER1, GPHN, GPKOW, GPNMB, GPR137,
GPR137C, GPR155, GPR160, GPR161, GPR39, GPRC5A, GPRC5B, GPRIN2, GPS1, GPS2, GPSM3, GPT2, GPX1, GRAMD1A, GRAMD1C, GRB2, GREB1, GRHL3, GRIK4, GRK4, GRK5, GRN, GRPEL2, GRWD1, GSAP,
GSK3A, GSKIP, GSPT1, GSTA4, GSTCD, GSTM3, GSTO1, GSTZ1, GTF2F2, GTF2H1, GTF2H2C, GTF2H3, GTF2H4, GTF2I, GTF3A, GTF3C1, GTF3C2, GTF3C3, GTF3C5, GTF3C6, GTPBP1, GTPBP10, GTPBP3, GTPBP4, GTPBP8,
GTSE1, GUCA2A, GUCD1, GUSB, GXYLT2, GYS1, GZF1, H2AC11, H2AC20, H2AC6, H2AJ, H2AX, H2AZ2, H2BC11, H2BC18, H2BC21, H2BC4, H3-3A, H3C1, H4C1, H6PD, HACD2, HACE1, HACL1, HACL2,
HADHA, HADHB, HAL, HAPSTR1, HARBI1, HARS1, HARS2, HASPIN, HAT1, HAUS4, HAUS5, HAUS6, HAUS7, HAUS8, HAX1, HBP1, HBS1L, HBZ, HCFC1, HCFC1R1, HCN3, HDAC1, HDAC11, HDAC2, HDAC4,
HDAC7, HDAC8, HDAC9, HDGF, HDHD2, HEATR1, HEATR5A, HEBP1, HECA, HECTD2, HECTD3, HECW1, HELQ, HELZ, HEMK1, HEMK2, HERC1, HERC3, HERC4, HERC5, HERC6, HES1, HEXA, HEXB, HEXD,
HEXIM1, HEXIM2, HEYL, HGS, HGSNAT, HHAT, HID1, HIF1A, HIF1AN, HIKESHI, HINT1, HINT2, HIPK3, HIRA, HIRIP3, HIVEP1, HJURP, HJV, HK1, HK3, HLA-DMA, HLA-DMB, HM13, HMBOX1, HMCES,
HMGA2, HMGB1, HMGB3, HMGCR, HMGCS1, HMGN4, HMGXB3, HNRNPA2B1, HNRNPA3, HNRNPC, HNRNPD, HNRNPDL, HNRNPF, HNRNPH2, HNRNPL, HNRNPLL, HNRNPU, HNRNPUL1, HOMER2, HOMEZ, HOOK2, HOXB9, HOXD1, HPS1, HPS3,
HPS5, HPS6, HRH1, HS1BP3, HS3ST3B1, HS6ST3, HSBP1, HSD11B1L, HSD17B12, HSD17B4, HSD17B6, HSF2, HSF2BP, HSP90AA1, HSP90B1, HSPA13, HSPA14, HSPA1A, HSPA1B, HSPA2, HSPA4, HSPA6, HSPA8, HSPA9, HSPB6,
HSPB9, HSPBP1, HSPD1, HSPE1, HSPE1-MOB4, HSPH1, HTD2, HTRA2, HUS1, HUWE1, HYCC2, HYLS1, HYOU1, HYPK, IARS2, ICE1, ICMT, ID1, IDE, IDH1, IDH2, IDH3B, IDNK, IDUA, IER2,
IFI16, IFI44, IFIT2, IFIT3, IFITM3, IFNAR1, IFRD1, IFRD2, IFT122, IFT140, IFT172, IFT20, IFT27, IFT46, IFT52, IFT56, IFT70A, IFT70B, IFT74, IFT80, IFT81, IFTAP, IGBP1, IGDCC3, IGF1R,
IGF2BP1, IGF2R, IGFL4, IGHG1, IGHG2, IGHMBP2, IK, IKBIP, IKBKB, IKBKG, IKZF2, IKZF5, IL12A, IL13RA1, IL15RA, IL17B, IL17RC, IL1RAP, IL23A, IL4R, IL6R, ILDR2, ILF2, ILF3, ILK,
IMMP1L, IMMT, IMP4, IMPACT, IMPDH2, INAFM1, INCENP, ING3, ING4, ING5, INHBB, INIP, INKA2, INO80B, INO80B-WBP1, INO80C, INO80E, INPP4B, INPP5B, INPP5K, INSIG2, INSR, INTS1, INTS12, INTS14,
INTS2, INTS3, INTS5, INTS6, INTS6L, INTS8, INTS9, INVS, IPMK, IPO11, IPO13, IPO4, IPO5, IPO7, IPO8, IPPK, IQCE, IQCH, IQCK, IQCN, IQGAP3, IQSEC1, IRAK4, IRF2BP1, IRF3,
IRF9, IRGQ, IRS2, ISG20, ISG20L2, IST1, ISY1, ITCH, ITFG1, ITGA3, ITGA7, ITGAV, ITGB1, ITGB1BP1, ITGB2, ITGB3BP, ITGB5, ITIH1, ITM2C, ITPA, ITPK1, ITPKC, ITPR1, ITPR3, ITPRIP,
ITSN2, IWS1, IZUMO1, IZUMO4, JADE1, JADE2, JAG1, JAGN1, JARID2, JMJD1C, JMJD4, JMJD6, JOSD2, JPT1, JRK, JRKL, JTB, JUND, KANK1, KANK2, KANSL1, KANSL3, KARS1, KAT2A, KAT5,
KAT6A, KAT7, KAT8, KATNB1, KATNBL1, KATNIP, KBTBD4, KBTBD6, KBTBD7, KCNAB2, KCNC3, KCNH7, KCNIP2, KCNN4, KCTD10, KCTD11, KCTD14, KCTD2, KCTD20, KCTD21, KCTD5, KCTD6, KDM1A, KDM2A, KDM3A,
KDM3B, KDM4A, KDM4B, KDM4D, KDM5A, KDM5B, KDM8, KDSR, KEAP1, KHDC4, KHK, KHNYN, KHSRP, KIAA0513, KIAA0586, KIAA0753, KIAA0825, KIAA1143, KIAA1191, KIAA1586, KIAA1671, KICS2, KIF13A, KIF13B, KIF15,
KIF18B, KIF20A, KIF20B, KIF21A, KIF22, KIF23, KIF27, KIF2A, KIF2C, KIF3B, KIF3C, KIF4A, KIF9, KIFAP3, KIFBP, KIFC1, KIRREL3, KLC1, KLC4, KLF13, KLF15, KLF6, KLF7, KLHDC10, KLHDC3,
KLHDC4, KLHL18, KLHL20, KLHL23, KLHL28, KLHL4, KLRG1, KLRK1, KMT2A, KMT2B, KMT2C, KMT2D, KMT2E, KMT5A, KMT5B, KMT5C, KNL1, KNOP1, KNSTRN, KNTC1, KPNA1, KPNA3, KPNA4, KPNA7, KPNB1,
KPTN, KRABD2, KRIT1, KRR1, KRT10, KRT10-AS1, KRT19, KRT7, KRT8, KRT80, KRTAP2-3, KRTAP2-4, KRTAP4-6, KRTDAP, KSR1, KYAT1, L2HGDH, L3MBTL2, LACC1, LAGE3, LAMA1, LAMA5, LAMP1, LAMTOR1, LAMTOR2,
LAMTOR5, LANCL1, LANCL2, LAP3, LAPTM5, LARP4, LARP4B, LARS1, LARS2, LAS1L, LASP1, LATS1, LBHD1, LCA5, LCMT2, LCNL1, LCORL, LCP1, LDAH, LDB1, LDB3, LDHA, LDHB, LDHD, LDLR,
LEMD2, LETM1, LETMD1, LGALSL, LGMN, LHFPL5, LHPP, LIAS, LIG1, LIG4, LIMD1, LIMS1, LIN37, LIN52, LIN54, LIN7C, LIPT1, LIPT2, LIX1, LLGL1, LLGL2, LLPH, LMAN2, LMAN2L, LMBRD1,
LMBRD2, LMLN, LMNA, LMNB1, LMNB2, LMO4, LMTK2, LNP1, LNPEP, LOC100505841, LONP1, LONP2, LONRF3, LOXL3, LPCAT4, LPIN3, LPP, LPXN, LRBA, LRCH3, LRIG3, LRP3, LRP5, LRPAP1, LRPPRC,
LRR1, LRRC20, LRRC23, LRRC27, LRRC28, LRRC37A3, LRRC40, LRRC41, LRRC46, LRRC47, LRRC49, LRRC58, LRRC59, LRRC63, LRRC71, LRRC8A, LRRC8E, LRRFIP1, LRRFIP2, LRRIQ3, LRSAM1, LRTOMT, LRWD1, LSG1, LSM10,
LSM11, LSM14A, LSM14B, LSM4, LSM5, LSP1, LTA4H, LTAP1, LTBP1, LTBP3, LTBP4, LTN1, LTV1, LUC7L, LUC7L2, LUC7L3, LY6E, LY6K, LYRM4, LYRM7, LYSMD1, LYSMD3, LYST, LYZ, LYZL6,
LZIC, LZTR1, LZTS3, M1AP, M6PR, MACF1, MACIR, MAD1L1, MAD2L1BP, MADCAM1, MADD, MAEA, MAEL, MAF, MAF1, MAFA, MAGI1, MAGOH, MAGOHB, MAIP1, MAK16, MALSU1, MAMDC4, MAML2, MAML3,
MAMLD1, MAN1B1, MAN2C1, MANBAL, MANEAL, MANF, MAP1B, MAP1LC3B, MAP2K2, MAP2K3, MAP2K5, MAP3K11, MAP3K13, MAP3K2, MAP3K3, MAP3K7, MAP3K7CL, MAP3K8, MAP4K1, MAP4K3, MAP4K4, MAP4K5, MAP7D1, MAP7D3, MAPDA,
MAPK13, MAPK14, MAPK15, MAPK1IP1L, MAPK7, MAPK8IP3, MAPKAPK5, MAPKBP1, MARCHF3, MARCHF5, MARCHF6, MARCHF7, MARCHF8, MARF1, MARK3, MARK4, MARS1, MARVELD1, MASP2, MAST2, MASTL, MAT2A, MATR3, MAU2, MAX,
MAZ, MBD3L1, MBD4, MBD5, MBD6, MBLAC2, MBTD1, MBTPS2, MCAM, MCAT, MCC, MCCC2, MCEE, MCFD2, MCL1, MCM3, MCM3AP, MCM4, MCM7, MCM8, MCMBP, MCOLN1, MCOLN3, MCRIP2, MCRS1,
MCTP1, MDFIC, MDH1, MDH2, MDM4, MDN1, MEA1, MEAF6, MECP2, MECR, MED11, MED12, MED14, MED15, MED16, MED17, MED18, MED20, MED23, MED24, MED26, MED27, MED29, MED30, MED4,
MED8, MED9, MEF2A, MEF2B, MEIS1, MELTF, MEMO1, MEN1, MEPCE, MESD, MET, METAP1, METAP1D, METAP2, METTL13, METTL14, METTL15, METTL17, METTL23, METTL25, METTL25B, METTL26, METTL2A, METTL2B, METTL3,
METTL6, METTL8, METTL9, MEX3A, MFAP2, MFAP3, MFAP3L, MFF, MFGE8, MFSD1, MFSD11, MFSD12, MFSD6, MFSD8, MGAT1, MGAT2, MGAT3, MGAT5B, MGLL, MGRN1, MIA2, MIA3, MIB1, MIB2, MICAL1,
MICAL2, MICAL3, MICALL1, MICALL2, MICOS10, MICOS10-NBL1, MICOS13, MICU1, MIDEAS, MIDN, MIEF1, MIF4GD, MILR1, MINDY1, MINDY3, MINPP1, MIOS, MIR1915HG, MIS18BP1, MISFA, MITD1, MITF, MKKS, MKRN1, MKRN2,
MKRN3, MLEC, MLF1, MLH3, MLKL, MLLT1, MLST8, MMACHC, MMADHC, MMS19, MMS22L, MNAT1, MNT, MOB1A, MOB3A, MOB4, MOCS1, MOCS2, MOCS3, MOK, MON1A, MON1B, MORC3, MORF4L1, MORF4L2,
MORN1, MORN4, MOSMO, MOSPD1, MOSPD3, MOV10L1, MPC1, MPC2, MPDU1, MPHOSPH10, MPHOSPH6, MPLKIP, MPND, MPP3, MPPE1, MPRIP, MPV17, MPV17L2, MR1, MRAS, MRM1, MRM3, MRPL1, MRPL10, MRPL11,
MRPL12, MRPL13, MRPL15, MRPL16, MRPL18, MRPL19, MRPL2, MRPL20, MRPL21, MRPL24, MRPL27, MRPL28, MRPL3, MRPL30, MRPL32, MRPL33, MRPL34, MRPL36, MRPL38, MRPL39, MRPL4, MRPL40, MRPL42, MRPL43, MRPL44,
MRPL45, MRPL46, MRPL48, MRPL49, MRPL50, MRPL51, MRPL52, MRPL53, MRPL54, MRPL58, MRPL9, MRPS10, MRPS11, MRPS14, MRPS15, MRPS18A, MRPS18C, MRPS22, MRPS23, MRPS24, MRPS25, MRPS26, MRPS27, MRPS28, MRPS31,
MRPS34, MRPS35, MRPS5, MRPS7, MRRF, MRTO4, MSANTD2, MSANTD3, MSH3, MSI2, MSL1, MSL2, MSLNL, MST1, MSTO1, MT-CO1, MT-CYB, MT-ND1, MT-ND4, MT-ND5, MT1X, MT2A, MTA2, MTBP, MTCH1,
MTCP1, MTERF1, MTERF4, MTF1, MTF2, MTFR2, MTG1, MTG2, MTHFD1L, MTHFD2L, MTHFR, MTHFSD, MTIF2, MTLN, MTM1, MTMR10, MTMR12, MTMR14, MTMR4, MTMR9, MTNAP1, MTOR, MTPN, MTR, MTRES1,
MTRF1, MTRF1L, MTRNR2L12, MTRNR2L8, MTTP, MTX1, MTX2, MTX3, MUC1, MUS81, MVB12A, MXD1, MXI1, MXRA7, MYBBP1A, MYBL1, MYC, MYD88, MYEOV, MYG1, MYH9, MYL11, MYL12A, MYL2, MYL5,
MYL6, MYL6B, MYO15A, MYO18A, MYO18B, MYO19, MYO1B, MYO1C, MYO9B, MYOF, MYOM3, MYORG, MYSM1, MYZAP, MZT2A, MZT2B, N4BP1, N4BP2L2, NAA16, NAA20, NAA35, NAA38, NAA40, NAA50, NAB1
